# NEK11 (NIMA related kinase 11)

Organism: Homo sapiens
Source: KEA3, HIPPIE library
Content: binding partners from HIPPIE

Interacting proteins (11):
- APP (amyloid beta precursor protein)
- MYC (MYC proto-oncogene, bHLH transcription factor)
- HMGN2 (high mobility group nucleosomal binding domain 2)
- HERC2 (HECT and RLD domain containing E3 ubiquitin protein ligase 2)
- BLM (BLM RecQ like helicase)
- HSP90AA1 (heat shock protein 90 alpha family class A member 1)
- MFHAS1 (multifunctional ROCO family signaling regulator 1)
- FKBP5 (FKBP prolyl isomerase 5)
- NEK11 (NIMA related kinase 11)
- HSP90AB1 (heat shock protein 90 alpha family class B member 1)
- NEK2 (NIMA related kinase 2)
